# HEYL (hes related family bHLH transcription factor with YRPW motif like)

Organism: Homo sapiens
Source: ChEA3 tissue library, prostate
Content: genes co-expressed with the factor in samples of this tissue

Co-expressed genes (300):
HSPG2, SLC25A6P3, ZNF362, ARHGEF10L, CROCC, GJA4, TIE1, AL355480.3, AZIN2, GLIS1, CLEC4C, CASZ1, TNFRSF14, AC093826.1, CYLC2, RP5-1115A15.2, RP11-91A18.1, HSPE1P27, RP11-310N16.1, MKNK1, RPL7P7, AP001052.1, FAAH, MMP23B, RP11-456J20.1,
ZBTB48, RP4-603I14.3, PRSS40A, AC243945.1, RP4-700A9.1, RP11-163G10.4, RP4-609E1.2, SCB-64M4.1, HSFY1, CROCCP1, CCDC172, RP11-422P24.9, AC004158.1, GABRD, USP9YP4, PRDM16, RP4-714D9.4, RP11-223J15.2, TLR12P, GAPDHP27, ARL5AP3, BRI3P1, RP11-345P4.11, KNCN, LURAP1,
SYTL1, RP11-305E17.4, TMEM82, RP11-429P3.2, RP11-54O7.10, CFL1P3, SNRPFP2, AADACL4, PSAT1P3, RP11-157D18.2, HTR6, HMGB3P10, RP11-680G24.4, RSPO1, RP11-486A14.1, NDUFB4P8, POU3F1, DNAJC19P7, CRIPTO3, MYBPHL, RPL23AP19, ANAPC10P1, NBPF6, RP5-891H21.5, RPL15P1,
RP1-159A19.3, SAMD7, RP4-533D7.3, MAST2, RP13-15M17.1, RERE, RP4-758J24.4, RP11-216N21.2, RP11-414C16.1, TARM1, MTND2P29, EEF1GP7, AL357140.1, GAPDHP74, CELA2A, TRIM62, CARM1LP, HSPB9, ECE1, RP11-76N22.1, RP11-184I16.3, RP11-386I14.2, RP11-430L17.1, HSPE1P10, TMEM240,
TAS1R1, CCNB1IP1P1, CATSPER4, MTMR9LP, RP11-624J6.2, LRRC37A12P, CELA3B, SLC5A9, GUCA2A, RP11-26H16.1, RPL34P1, NENFP1, RP11-927P21.9, NT5C1A, BMP8B, HNRNPA1P68, MIB2, CNKSR1, SLFNL1, TNFRSF4, DCDC2B, GRIK3, GLRA2, C8orf74, OXCT2,
SCNN1D, TMCO4, RP11-475E11.9, WNT4, CT55, RAP1GAP, RP11-201O14.2, CHD5, HES5, RBMX2P3, AC138035.3, CALR4P, RP4-654C18.1, RP11-496D1.2, SLC2A7, RP1-130L23.1, RP5-882O7.1, UBL4B, RP1-224A6.8, UNC45B, FBXO44, MOB3C, SLC45A1, MEGF6, MORN1,
AJAP1, AC010287.1, RP11-404P21.8, FAM167B, NGF, TAFA3, CSMD2, ANGPTL7, GTF2IRD2P1, AKR7A3, FSHR, AC010886.2, CROCCP2, ADAM1B, SCARF1, ACAP3, CTD-3105H18.18, LRRC37A5P, SYT6, DISP3, SYPL2, HES4, RP11-330C7.3, PSG5, AC008914.1,
ZSWIM5, RP11-431K24.2, SGIP1, FAM110D, MAP1LC3BP1, VDAC2P3, PLA2G12AP1, PRF1, RP11-40H20.5, ZBTB40, OLFML3, MAN1C1, RP11-386I23.1, RP4-633I8.3, MAGEB10, FCN3, MDS2, CROCCP4, RP11-132G19.3, BMP8A, RP13-279N23.2, SELENON, RP11-342M1.7, TEX38, LDLRAP1,
ZBP1, RP11-496H15.2, TTLL10, CLCNKA, RPL23AP85, KANK4, PRORY, CELA2B, AKR7L, ADGRL4, CLCN3P1, SEC14L5, OR8S1, GIPC2, CCDC163, ZNF781, OXCT2P1, RP11-5P18.1, CFAP57, SLC6A17, CFAP74, FTLP10, CDCP2, RP4-657E11.10, ST6GALNAC3,
RHBG, RP4-631H13.6, SLC25A34, IARS2P1, IZUMO1, RPS26P31, FPGT-TNNI3K, RP5-961K14.2, NBPF4, ELAVL4, RP1-134O19.3, PLPP3, EVA1B, RP11-570L14.1, BCL2L15, DMBX1, TTC9B, CALML6, RASGRF1, CFAP276, SLC30A2, HMGN2P15, CTB-159G17.3, OLA1P2, ZNF684,
KAZN, IAPP, DMAP1, ST3GAL3, BTBD6P1, PLPPR4, INTS11, RP5-1056L3.3, C1orf167, UBE2FP3, PERM1, SYDE2, RP11-490K7.4, RP11-486B10.4, ISLR2, COL24A1, STARD6, FAM43B, CACHD1, RP4-740C4.5, RAET1E, NANOGP1, L1TD1, LRRC10, RAB42,
GPR3, CYP4A22, KCNA7, FAM229A, TIPE3, AMY2A, SZT2, PGAM1P11, CTC-543D15.1, SNTG1, DRD4, RP11-872D17.8, CD164L2, NCMAP, CASP9, FBXO42, MSH4, MAP3K6, CPLX4, DIRAS3, PLA2G5, VWA1, ZYG11A, CROCCP3, SLC35E2A
